TG(18:2(9Z,12Z)/18:1(9Z)/18:4(6Z,9Z,12Z,15Z))
Homo sapiens, Harmonizome dataset HMDB Metabolites of Enzymes

Link: http://www.hmdb.ca/metabolites/HMDB52555
Set type: metabolite
Association: protein-metabolite associations by manual literature curation
Measurement: association by literature curation

Genes (34):
APOC3, MTTP, MOGAT3, PNPLA3, P4HB, PNLIP, MOGAT2, APOA1, LIPE, CPT1A, PNPLA4, CPT2, PLB1, APOA5, MOGAT1, PNLIPRP2, CES1, DGAT2, DGAT1, APOB, MGLL, SLC27A1, APOA4, CEL, CETP,
CD36, LIPC, CPT1B, LPL, LIPA, PNLIPRP1, LIPF, APOE, LIPG
